peripheral nervous system axon ensheathment
Homo sapiens, Harmonizome dataset GO Biological Process Annotations 2023

The process in which a Schwann cell membrane closes around an axon in the peripheral nervous system. This can be a myelinating or a non-myelinating neuron-glial interaction. (Gene Ontology, GO_0032292)

Link: http://amigo.geneontology.org/amigo/term/GO_0032292
Set type: biological process
Association: gene-biological process associations from curated gene annotations
Measurement: association by literature curation

Genes (9):
ADGRG6, ARHGEF10, CNTNAP1, LGI4, MYOC, NF1, PARD3, SIRT2, SKI
